rRNA (guanine-N2-)-methyltransferase activity
Pseudomonas aeruginosa PAO1, Gene Ontology annotations

Catalysis of the reaction: S-adenosyl-L-methionine + rRNA = S-adenosyl-L-homocysteine + rRNA containing N2-methylguanine.

Identifier: GO:0008990
Parent terms: is a N-methyltransferase activity; is a rRNA (guanine) methyltransferase activity
Child terms with annotated genes: 16S rRNA (guanine(1516)-N(2))-methyltransferase activity (1); 16S rRNA (guanine(966)-N(2))-methyltransferase activity (1); 16S rRNA (guanine(1207)-N(2))-methyltransferase activity (1); 23S rRNA (guanine(2445)-N(2))-methyltransferase activity (1); 23S rRNA (guanine(1835)-N(2))-methyltransferase activity (1)
Aspect: molecular function
Evidence codes: IBA biological aspect of ancestor; IEA electronic annotation

Genes annotated directly (4):
- PA3048 (ribosomal RNA large subunit methyltransferase K/L): enables, IEA; IBA
- PA3680 (ribosomal RNA small subunit methyltransferase J): enables, IEA
- PA4617 (hypothetical protein): enables, IEA; IBA
- PA4627 (16S rRNA methyltransferase): enables, IEA; IBA

Further genes annotated to more specific terms (1):
PA0370
